Organism: Arabidopsis thaliana
Source: Gene Ontology annotations
Aspect: biological process
Evidence codes: IMP mutant phenotype

Genes annotated directly (1):
- WUS (Homeodomain-like superfamily protein): acts upstream of or within, IMP PMID:17027956

GO term: stomium development
The process whose specific outcome is the progression of the stomium over time, from its formation to the mature structure. A stomium is a fissure or pore in the anther lobe through which the pollen is released.
Identifier: GO:0080166
Parent terms: is a developmental process involved in reproduction; is a cellular process involved in reproduction in multicellular organism; is a plant gross anatomical part developmental process; part of anther development
